# Luo-Schoch-Yamamoto syndrome

Organism: Caenorhabditis elegans
Source: Alliance of Genome Resources disease annotations
Evidence codes: IEA electronic annotation

A autosomal dominant intellectual developmental disorder characterized by global developmental delay and impaired intellectual development apparent from infancy that has material basis in heterozygous mutation in the RNF2 gene on chromosome 1q25.

Associated genes (1):
- spat-3 (E3 ubiquitin-protein ligase RING2 homolog spat-3): implicated via orthology, IEA based on RNF2 (Hsa), Sce (Dme)

Identifier: DOID:0070416
Synonyms: LUSYAM; RNF2-ASSOCIATED NEURODEVELOPMENTAL CONDITION
Parent terms: is a autosomal dominant intellectual developmental disorder
